mRNA m(6)A methyltransferase activity
Saccharomyces cerevisiae S288C, Gene Ontology annotations

Catalysis of the reaction: an adenosine in mRNA + S-adenosyl-L-methionine = an N(6)-methyladenosine in mRNA + H+ + S-adenosyl-L-homocysteine. This activity is the methylation of adenines in mRNA with the consensus sequence RRACH, where R is a purine, and H is C, A, or U.

Identifier: GO:0001734
Synonyms: mRNA (N6-adenosine)-methyltransferase activity
Parent terms: is a mRNA methyltransferase activity
Aspect: molecular function
Evidence codes: IBA biological aspect of ancestor; IEA electronic annotation; IMP mutant phenotype; NAS non-traceable author statement

Genes annotated directly (1):
- IME4 (mRNA (N6-adenosine)-methyltransferase): enables, IMP PMID:12384598; IEA; IBA

Complexes and other annotated entities (1):
- MIS complex: enables, NAS PMID:36930734
